Organism: Homo sapiens
Source: Harmonizome dataset GWASdb SNP-Phenotype Associations
Set type: phenotype
Association: gene-phenotype associations by manual GWAS curation
Measurement: genetic association by data aggregation from genome-wide association and other genetic association studies

Genes (1637):
ABO, ACKR1, F7, DNAAF9, FSTL4, METTL21C, OLAH, PROCR, NRG3, LOC643339, AGR2, MOB3B, ERG, GRXCR1, MACROD2, PLA2G6, DAO, HGF, SURF4, NLRC5, TDRP, CD200R1, ST8SIA2, CLVS1, GLDC,
GGT1, CSMD1, SLC16A9, RAB7A, GLYR1, SMOC1, PPFIBP2, WNT3, LINGO2, LRMDA, USH2A, TRAPPC8, KSR2, MAEL, OR2L13, ALX4, PPL, MYH7B, ZHX2, PRDM16, BANK1, SPRED2, SDHAP3, CCDC175, CAB39L,
PTPRD, UBN1, ZNF423, LOC100287651, TSHZ2, EDEM2, DYNC1I1, ARHGAP15, SPATS1, DPYSL2, KNG1, TTC23, LOC100507053, PNMA2, ZFP64, DNAJC5B, TTK, LVRN, CSMD3, SMARCA2, LOC339622, HPD, DAAM2, RIN2, PCDH15,
EBF1, KRTAP17-1, FHIT, RGS5, ZNF702P, SLC30A8, NFASC, LINC00558, ABCA13, FOXJ3, BAALC, MAGI1, SYNE1, ABCC4, F13A1, ASPDH, NELL1, PACSIN1, TUBGCP6, ZNF365, SLCO3A1, GYPC, FAF2, GPR137B, CRACD,
PRKG1, GSAP, LRCH1, DLC1, DLG1, BSPRY, AGBL1, CMTM7, ABTB2, KRT35, CASC15, PARVB, GUCY1A2, MPPED1, GRB14, ZNF709, PCP4, DGKB, PCCA, ZFYVE9, DOCK9, ZNF525, GPHB5, TENM2, CNTN4,
CARMIL1, IRF2, UBE2L3, KCNIP1, STK24, KCNJ15, MICAL2, TRPC4AP, TOR3A, HIVEP2, NPAS2, TBC1D2, NEGR1, KCNQ3, AVL9, LPP, TMEM120B, NFXL1, LGR6, SLC35F4, PPM1L, VAMP4, GNB1L, CD86, TMPRSS6,
CCND3, NPRL3, LUC7L, F5, SH2B3, ARHGEF3, FGB, SLC22A12, NRXN2, CFAP251, GSS, ACSS2, HFE, HRG, F10, FGA, G6PD, HLA-DQA1, RCL1, SLC2A9, GCKR, RPL22L1, JMJD1C, BCL11A, MMP24,
F12, PIGU, LNPEP, VWF, ITCH, IPO8, GPX2, HK1, TSBP1, HYDIN, ST6GAL1, PRKAG2, LIPC, THRB, CARINH, GPATCH4, GP1BA, TNPO3, HBB, OR51B5, MARCHF8, FAM234A, SMC1B, ARID5B, ALPL,
PFN3, HLA-DPB1, LACC1, TNFRSF13B, SMG7, PRKCE, FER1L4, SNAPC4, F11, ITGA4, GLIS3, CCDC162P, PSMD3, ABCG2, RBM39, THPO, ENTPD3, PNPLA3, KCTD10, ERCC3, IKZF1, MED4, GOLGB1, ERAP1, GPLD1,
CDH13, MCF2L, CNBD2, HLA-DPA1, PHF20, CDK6, ACOXL, ITPA, NFS1, ALDH2, UQCC1, HNF4A, ROMO1, TFR2, DENND4A, CPNE1, TMCC2, RBM12, AHCY, TYMP, SPTA1, DOCK7, DNM3, GEN1, BRAP,
NDUFA13, WWOX, PEX6, RALY, ERGIC1, ABI3BP, SGCZ, NCAPH2, SLC14A2, SLF2, FAM20A, CRHR1, EPO, SACK1C, XPO7, TIMM23, TERT, ASTN2, IRF8, HLA-B, PROC, RYR2, FCER1A, MRPS17, GCDH,
HBA1, ASIP, TMEM79, ASIC2, ATP2B4, RBFOX1, EIF2S2, BAZ1B, TGM5, USP49, SP140, SAMM50, TPM4, KIAA1328, EIF6, EEF1D, ROBO2, APOBEC3B, PLA2G4C, WNK1, BCAT2, SURF2, NMRAL1, MYB, WDR72,
CCDC122, STXBP5, ARHGDIB, NDUFV3, SLC39A11, FAS, RPS11, TFRC, GPC6, ASPM, F13B, LRP2, PSORS1C1, ARHGEF28, OR51F1, CFHR5, GPR161, INTS9, TMEM128, CALHM2, PDCD11, PRKN, CNTNAP2, PYGM, RAB23,
SSR1, GEMIN4, TLCD3A, BBS2, FOXP1, CR1, DDC, RGS14, CERS5, GATAD2A, NME7, TAOK1, CNTNAP5, CETP, ZBTB41, PSD3, DMGDH, PEAR1, SMARCB1, EBI3, ABCC3, BAK1, VRK3, PIGF, TMEM156,
GGT7, GCK, IL6R, JAKMIP3, CLRN2, HSD17B12, PIEZO1, MBNL1, FN3KRP, RABEP1, PLEC, IL13, C1orf115, CARD8, CDKN2A, SBF2, MMP26, EHD3, ZAN, VAV2, CCHCR1, ODF2L, CHMP4B, CDH4, FGD6,
GALP, IL10, BRCA1, UGT1A10, RAB5C, PSMD13, HLA-DRA, BLZF1, MGAT3, PRCP, FGG, NSD1, MMP25, MCPH1, SLC17A3, USP13, UROS, PTPN11, DCC, ARHGEF19, ESR1, SLIT3, FRS3, DSCAM, ARK2N,
ABCA1, MB21D2, STAB2, CTSH, ABCB11, SLC24A3, PPCDC, JAKMIP1, CIMAP1B, MAGI2, LRRC4C, DCTN5, CDCA7L, TTC21A, RORA, MPST, TBC1D22A, ANK1, CTIF, MICA, MSH3, ADAMTS13, ENTPD1, SPRYD4, PACSIN2,
TNNT3, CDKAL1, BTNL2, MED20, MAP3K2, SLC34A1, RANGAP1, MDGA2, THSD4, CACFD1, DLG2, NKAIN2, GDF5, TNFSF15, CYP27C1, SHLD1, TMEM129, ZNF207, NAALADL2, PDZD2, SLCO1B1, LY86-AS1, MRPL14, GAK, CTNNA2,
EXOC3L4, ARHGEF15, N4BP2, ELMO1, LRRC47, CTNND2, SMG1, CDH2, IRF4, CADPS, IRF1, SEC16A, SLC17A1, IQGAP2, SELENBP1, DAB1, EYS, ATG10, JAK2, BCAS3, SPECC1, CMAHP, ST6GALNAC3, PRKD1, FLNB,
CENPQ, SYCE2, FGGY, ALDH1L2, POLR1HASP, MOG, NLRP3, OR51E2, PCSK6, RAB31, ADCY10, GMPR, VARS2, PCDH9, ARMC9, KIF24, ESRRG, FAR2, IGFLR1, PDE4D, EPS8L2, MARCHF1, CD36, SYN3, UBQLNL,
CFHR4, IFI16, ANKIB1, LHPP, LDLRAD3, CACNA1C, DOCK2, GFRA1, AOX2P, SLC17A2, MAML2, EPB41L4A, TAF1B, CACNA1I, CFHR2, DPYD, TRIM38, BLK, POU6F2, LPCAT1, CALR, DOT1L, BHMT, IRAK2, PHACTR2,
MEF2C, TAMM41, RAD51B, APOC1, PLCB4, HBG1, PLXNA4, TRIM58, ITPR2, NRXN3, ACAP1, FARP2, TMEM132D, SEZ6L, HBS1L, GRIA4, ATXN2, EHD4, PLXDC2, P4HA3, DRD2, TAPBPL, RCHY1, MCOLN2, ARSB,
PRICKLE4, AGAP1, RPTOR, LOC284294, QRSL1, HLA-DQB1, PPP2R2C, GSTM3, USF1, NCOR2, UNC5C, LOC145837, SORCS2, ALDH9A1, SCAMP2, TTC3, ZFPM2, SNX29, NCOA6, KALRN, NOTCH4, EEF1G, PLCG2, ERC2, FARSA,
ZNF559, EPB41L2, ZFYVE19, SMG6, ATF6, CFH, RSU1, TAP2, ERGIC3, RIPK2, CEBPE, FAM162A, CUX2, ANKRD6, RDH10, ALDH7A1, IQCB1, C20orf173, ANKS1B, ABCF2, PSORS1C2, NTNG1, FRMD4A, CPEB4, YIPF7,
LAMA2, GTF2H1, ACLY, NCAPD2, EPB41L1, CPS1, STKLD1, ERC1, FIG4, COPZ1, FBXO7, GRK6, DENND1A, SPRYD7, LIN52, UQCC5, TMCO4, PTPRM, SOCS5, CNTN5, HSF2BP, UBASH3A, SPTLC2, PRRC2A, FILIP1,
PRPF6, TAX1BP1, AAR2, H4C2, LINC00578, DISC1, PACRG, ERBB4, OR10Z1, C6orf15, ALPK3, SCARA5, DCHS2, ACAD10, KHNYN, CBX7, OR51B6, RAMP1, TYW1, VASP, RAD23A, FBXW8, ANXA11, F2R, PRH1-PRR4,
PTGR1, NDUFAF2, TNFSF13, LOC400794, DOCK4, EMC8, NCOA4, POC1B, RNF32, SLC25A16, POLR1A, AAA1, SPG7, TSEN2, DNAH11, CFAP45, GPR158, KCNMB2, ABHD12, SORBS1, ULK4, NCK2, PLPP3, LOC339166, TAF8,
CNPY4, TTC7A, HBBP1, CHD9, FRY, CEP89, EGFLAM, PKHD1L1, PTGER3, LHFPL6, STAT4, KAZN, COL24A1, IL1RN, MCTP1, SEC31A, AKNAD1, SPAG16, KLHL23, UMODL1, MRPL52, UTP6, PVT1, THADA, MCM3AP,
HIVEP3, MICB, C21orf91-OT1, STYXL1, ATXN1, RNASET2, KCNQ1, TBCA, ASB3, TNS3, TRAF5, TST, P2RX7, FCRL1, PDGFC, TRHDE, CPNE8, SLFN14, PCNX2, HLA-A, DNAH5, WWC1, LBP, GATA3, KIRREL1,
TRPV4, SCGN, DBH, CHODL, LINC02389, RNF220, PM20D2, UBAP2L, ANO2, POLR1D, HSPBAP1, SRGAP1, CEP128, WDR35, EEF1AKMT3, FBXO11, CENATAC, PRMT8, HDAC4, LARGE1, RPA2, ZNF117, TBC1D7, NTRK3, IL33R,
TRAF4, PPP2R2B, SCHIP1, BAG6, PTPRG, ZNF804B, FCRL5, CA10, PTPN1, ARHGEF10, ST8SIA6, CACNA2D3, INSC, TTI2, NRG1, ADTRP, ASB2, SLC8A1, VSIG8, SLC7A7, ARHGAP44, MYNN, TNFRSF1A, CCSER1, DNER,
GABARAPL2, TESK2, HLA-DQB2, SPTLC3, ALDH8A1, EFCAB11, ABHD10, CRPPA, WDFY4, BEST3, DLGAP1, NRCAM, ASH1L, UNC13C, FOXN3, EIF2AK1, HLA-C, DHDDS, GIGYF1, ZNF148, PRKAA2, MECOM, ANKFN1, EGFR, SGCD,
TMEM50A, SORBS2, SGMS1, GRIK2, ADARB1, AGBL4, ERAL1, LOC100130987, FAM222B, CCDC144CP, SH2D3A, PLCB1, MAP3K1, MYRIP, GNA14, FSTL5, MME, HCG9, TUSC3, HLA-J, PKHD1, SDK2, ABL1, CEP104, SEPHS1,
PLS1, NGFR, IL17RD, EIF4E3, CGGBP1, RELN, SPATA13, DAB2IP, TSPAN5, LUZP2, KCNJ3, NAV2, RHOQ, DNAH14, TRERF1, MAK, RIMBP2, SOX5, DNMT3B, TMPRSS4, SHISA9, ABCG1, MACO1, TRA2A, HIGD1C,
KDM4D, CRIM1, SCO2, MYO1D, TFEB, PRELID3B, SH3GL1, ATF5, CDKL1, HDLBP, MYO10, INKA2, LOC284837, OR6Y1, THSD7A, PRTG, LRRC8B, DYRK1A, TYMS, C4orf33, ITGB2, TACR1, RIN3, ZFAND4, NOS1AP,
MTX3, HLA-F-AS1, GPC5, SLC13A1, SLC35D4, ZBTB25, FMN2, KLB, KIF26B, SYCE3, CSF3R, OR52I2, SAR1A, PLGRKT, LMAN2, SLC22A5, NDUFAB1, KYNU, ATG2B, STIM1, OPCML, EXOSC7, GSDMA, STAT6, FNTB,
NALF1, GIPC2, TEP1, NBEA, RBFOX3, RFX2, KCNQ5, CIMIP4, BCL2, EPS15L1, RNF212, UEVLD, L3HYPDH, RNF181, CFAP61, RAD50, DNAH17, DOCK8, SPEF2, AP2B1, MATN2, SYT9, TSPAN10, PBX2, AK5,
MYO7B, SLFN5, RYR3, POU5F1, SLC7A8, CMTM8, CA1, EPAS1, FBLN5, C1QTNF3-AMACR, LEPR, ILF2, NPAS3, CDH23, ADAM12, GRTP1, CHAF1A, OSTF1, FOXP2, ZDHHC19, ZNF536, NMNAT1, CADM3, PHF12, CBFA2T2,
PTPRJ, DPP8, FCRLB, WDR41, FGD5, CCDC174, PIP4K2A, LOC100507616, MEIOB, GNA12, ETV3L, CD69, ATXN2L, NUP210, LRRC23, ABCB9, CHN2, ALOX5, PIGN, FTCDNL1, OSBP2, ULK3, HS3ST2, LRIG1, ADAMTS18,
LOC100129620, ARHGAP18, ZNF333, KDELR3, UBTF, ANKMY1, CEP72, DCPS, AHI1-DT, OTUD7A, HMGXB3, SLC17A4, UBA6, TMF1, NAA25, RNF14, CRYL1, WLS, SRPK2, SLC25A37, RTBDN, TSGA10, TBX10, ASRGL1, ZNF607,
LRRTM4, UFSP2, LOC100133286, LRGUK, B4GALT1, CD226, BRF1, CAPN15, MAST1, NFKBIL1, GPN1, MTARC1, H2BC1, NMT2, OSBPL3, LMF2, EAF2, H3C2, BCL2L12, GAS7, ATP6V1G3, NCOA1, RASA2, ATP6V0A4, ANGPT1,
ANK2, COL4A3, MCC, CABLES1, DAP3, MAP3K5, GPM6A, CTSS, MEF2D, IWS1, VAV3, DENND1C, CCDC102B, TBC1D10A, TRIM26, KIAA1217, MED24, TMC3, NCSTN, GNPTAB, GSDMB, CRB1, RAB2A, OLFML2B, CBL,
CCND1, CD300LF, GRM7, MACC1, S100B, CPSF2, CEP63, APTX, CNDP2, SGPP2, HLA-DOA, ITPK1, CHTOP, ANK3, AFAP1, SEC61A2, TOM1, ARMS2, ADAMTS12, ZNF512, ABHD16A, AHRR, MDC1, SP4, BRWD1,
KCNH5, CRCP, MIR100HG, IGF2BP3, RASAL1, CKAP5, RAD51, CIT, RBM6, GRIN2B, CASR, LOC645177, MSTO2P, ADAM23, DLGAP4, GABBR2, PEAK1, TMEM72-AS1, PTBP3, COL19A1, ZNF486, ABR, ORM1, BRD3, SLIT1,
BAZ2A, AGA, SLC6A17, ITGA2, MAPT-AS1, XAB2, C12orf42, DACH1, SPATA31H1, BYSL, LRP4, MEI1, TCP11L1, TNS1, BMPER, TMEM131L, GPA33, C13orf42, FGFR4, ALDH3A2, VEPH1, MAPK4, TACR3, DOK6, FEN1,
NRG4, SHC1, HCP5, PLCH1, COL4A2, LTA, CELF3, MOV10L1, FOXRED1, AKAP10, COL26A1, TTLL5, GNAL, PPA1, POLE4, ZNF501, ZNF10, CD5L, PDSS2, AK4, C4BPB, MPP1, LEF1, RBMS1, TEX2,
OCA2, HSPA1B, ARB2A, GFM1, RASSF5, DFFB, YES1, TECPR1, NRP1, AKAP7, TCF19, MPND, SCUBE1, ZC3H3, G6PC2, SLC22A23, MANBA, LOC100287329, GAS2, RALYL, KCNIP4, PCNX1, RALB, PAK6, ME3,
CHST14, VIRMA, MTSS1, C9orf153, NLRC4, SLC30A6, PTPRE, PRKCZ, NAV1, TMTC4, HECTD4, RD3, ATF3, RABGAP1L, CNNM1, SNF8, DAG1, TEKTL1, IFIH1, SPPL2A, LCP1, CDH12, DARS1, ZNF473, CHD2,
ABCA10, C6orf52, FYB2, ITGAL, MUTYH, LRP1B, SHROOM3, DDX18, TLL1, HCG23, CSMD2, ZNF132, MAP2, CSNK2A1, RETREG2, LOC100130357, BBS7, KMT5B, KANSL1, CCT5, MTCL1, GPX6, SNX7, UBXN6, ZNF471,
YEATS4, KLRC4, ZNF91, UNC5A, ITGB5, PRICKLE2, RPS6KA2, FAM184A, CCDC3, ZDHHC2, FHDC1, LOC100128988, CEP250, TCF12, ZFP3, NUTF2, ATF2, XYLT1, SHCBP1, SFMBT2, HTR1F, ZNF146, NCKAP5, LINC01551, TRPV2,
OR52E4, LY6G6C, MYO9B, CDHR2, CLIC5, UROC1, SPINT2, CENPO, USP48, CLDN10, MSI2, SMIM19, AKIP1, COL14A1, SPPL2C, CAMTA2, CPT1B, CAMKMT, N4BP1, POLR1E, TMEM221, FRK, NLRP2, PTPRT, KCNH6,
CHID1, RACK1, SEMA5A, DNMT3A, MBOAT1, C12orf60, KHDRBS3, PARD3B, C19orf12, AP3D1, PREX2, MICU1, LDB2, MDN1, ACP6, ALPK2, CDHR3, LINC00469, DBN1, CHST11, SLC20A2, CR1L, LRRC34, EFEMP1, LINC02145,
NFE2, NAALAD2, RSRP1, FAM228A, LINC00486, APP, ABCA11P, CDH11, P2RY6, RGS22, RTN4RL1, P2RY2, FREM2, SNRNP70, TMEM132C, DNHD1, AKAP9, NFATC1, DIAPH3, LRRC66, DNAAF10, IQSEC3, FARS2, NRROS, NME4,
FANCA, ARHGEF18, BTBD9, SMARCA5, PPAT, IFI44L, GPX5, NHERF1, PLEKHM1, VSTM2L, TP53INP2, DEUP1, ACTR3, TYR, C8A, XRN1, MAN2A1, MTUS1, NEB, TNFRSF18, CHRM3, CASP8, HNF1A, DIRC3, APBB1IP,
CCDC25, TREML2, FAM221A, DUS2, TASOR, CD1E, SLC29A1, DENND2B, CPQ, MALRD1, TCP11L2, SKIC8, SPATC1, AUTS2, COX7B2, SLC4A1, SUN1, CDC42BPA, AHI1, PTPRN2, CHMP2B, TNRC18, BRD2, GRB10, RGSL1,
C10orf90, ZNF668, NPC1L1, FRMD6, PLEKHD1, PSMB10, EPHA4, HMOX2, AOX1, SOX2-OT, MAP3K3, PRKD2, SMIM23, APOA5, MS4A6A, PAPPA2, PDIA5, PCMTD1, PREP, C9orf72, FGF1, NUP93, OSBPL6, RAB10, KAT6B,
HK2, ADGRA2, TBC1D15, TSNAXIP1, FGD4, DDAH1, CATSPERD, COL11A2, ACTN4, CPA6, NFATC3, DCLK1, NAT9, PRUNE2, PDE11A, HS6ST3, TMCC1, KCNB2, MEGF11, WNT7A, CSF1R, TRAPPC9, FGF14, TFCP2L1, ATP11AUN,
DNAI3, TRPM8, AKAP6, OR51I1, ZNF582, APBB2, LOC100128554, MTPAP, ZNF608, KCNT2, MAD1L1, TIMCC, MMP14, TAL1, ATXN3, RASGRP1, STPG4, LDLRAD4, EOGT, OR6N1, AKAP13, MDH1, TNR, GABRB3, NEBL,
SYNPO, ACACA, GRK5, RDX, IGF1R, PCDHGC4, RORC, PTPRO, CBY2, ARID1B, ZDHHC21, BTRC, CRBN, HECW1, ACTL6B, PHF24, KDM4C, SETX, GFRA2, FBXO15, TOMM7, PYGL, DTNB, BACH2, MGLL,
PGS1, PREPL, SAXO1, RPGRIP1, FCAMR, ELL, ZNF385D, IL23R, GPR180, C11orf21, PKN1, RCC2, GABRA4, NTM, BMPR1B, FAM219B, MPI, FAM13C, LOC284395, MORN1, SGCB, RANBP10, MTERF4, NRDC, ARHGAP17,
PLEKHA8P1, LRRC31, LRRIQ4, ETFRF1, ZFTRAF1, FOXH1, USP28, TRIM21, CELF4, ATR, MCU, PRTFDC1, PDE1C, MYOM2, DNASE2, AIG1, PEBP4, PPFIA2, EFCAB13, FBXL2, TMEM229B, LIMCH1, PAFAH1B1, SLC12A4, YAF2,
RMP64, ZNF215, GLRA3, TP63, RSAD2, NDUFS8, ABCC1, C10orf88, CRIPT, SV2B, PLSCR4, CYP4V2, CRYBG1, MLEC, MAP3K7CL, MUC22, RCVRN, UGT1A1, DPEP1, TANGO2, TMC1, TBCD, RMDN2, CABP4, ATRN,
TXNRD2, LAMB1, UBE2D3, MFN2, HPF1, STXBP6, OBP2B, USP3, RNF43, H1-2, CORO1B, PHYH, MAPT, CEP350, ACADS, ANTXR1, SMPD3, RRM1, NTRK1, CDCP1, SCAMP5, NDRG3, CABP2, TNFSF11, TUT7,
DHRS13, SPINK8, ZNF3, CLSTN2, AFF1, ANKAR, ATP1A2, ZNF322, WDFY2, CXCL2, RPS6KB2, QPCT, MTCL2, NFKBIZ, FBLN1, UQCRB, GALNT14, VWA7, CMBL, SLC4A1AP, TPM1, MAN2B1, ALAD, SCAMP1, KLHDC7B,
SEZ6, GALNTL6, HGFAC, SLC22A4, LOC100506403, MRPL36, EXT1, TRIM34, CHKB, BIRC5, RCBTB1, STX1B, YKT6, SLC35F3, EXOSC9, GNL2, ZFHX4, MYLK-AS1, OTUD3, PTGIS, ACAN, ARHGAP27, SHANK3, PSMA2, OR9G1,
CNST, PRR7, RMDN3, C1orf162, RUNX2, KLF1, STAC, MOSPD3, KCTD17, INTS14, RSPRY1, ADAMTS9

Set: abnormality of blood and blood-forming tissues
An abnormality of the hematopoietic system. (Human Phenotype Ontology, HP_0001871)
Link: http://jjwanglab.org/gwasdb/gwasdb2/gwasdb2/go_trait/HP:0001871
